Organism: Homo sapiens
Source: GeneSigDB
Tissue: Colon
Study organism: Human
Platform: affy_HG-U95Av2
Source paper: PMID 16143142, Table31

Genes (99):
ADGRG1, ADGRG6, AL121753.1, AL928654.7, ANP32E, ARFGEF2, ARSL, ASCL2, ATP9A, ATRX, BCL10, BCL11A, C1QTNF3, CASP2, CDC42, CELSR3, COPS3, CYP2B6, DPEP1, DUSP4, EIF5A, EPB41L1, FABP6, FAM3A, FARP1,
FCGR1A, FCGR3B, FGFBP1, FGFR4, FOXA1, GABBR1, GABRE, GALC, GAS2L1, GATAD1, GDPD5, GGH, GJB1, GLS, GNG4, GPX2, GTF2A2, GUCY2C, GZMA, HMGCS2, HNRNPL, ID1, IHH, IL1R2, INPP1,
JUN, KCNK1, KIF3B, KLF7, LAPTM4B, LGR5, MICB, MMP12, MPP1, MT1JP, MYO10, NOX1, PLAGL2, PLAUR, PLCB1, PRKAB1, PRKCI, PTP4A3, PURA, QPCT, QPRT, RP11-317N8.2, RP11-368J21.2, RRBP1, SATB1,
SEMA5A, SLC5A1, SPINK1, SPP1, ST6GAL1, STK38L, STX16, TCF7, TCFL5, TM9SF4, TNFSF9, TRIB2, TSPAN1, TSPAN6, TYMS, UBR5, UPP1, VIL1, VSIG4, WDR43, WFS1, ZFP36L2, ZKSCAN1, ZMYND8

Signature: Colon_diPietro05_100genes
Table 3. MMR(mismatch repair)-Status Signature Genes: 100 Genes Found to Be Differentially Expressed in MMR(+) and MMR(-) Proximal Colon Cancers The fold changes with respect to normal mucosa are shown in the last 2 columns.  C(+)  MMR-proficient cancer; C(-)  MMR-deficient cancer; NM  normal mucosa; MMR(+)  MMR proficient; MMR(-)  MMR deficient.  a Statistical significance was assessed with the M
